# protective

Organism: Homo sapiens
Source: Harmonizome dataset GeneRIF Biological Term Annotations
Set type: biological term
Association: gene-biological term associations from literature-supported statements describing functions of genes
Measurement: association by literature curation

Genes (915):
CAV1, DAOA, FAS, BMP5, PTX3, IL6, IKZF1, SGK1, IGFBP3, CSF2, AXIN2, P2RX1, KLRK1, CST3, EPHX2, PROC, GRIK4, PPARG, MAGEA1, KLK1, ALAD, NTRK1, CXCR1, CYSLTR2, PEBP1,
GRK5, CTLA4, MTRR, HDAC4, ERRFI1, TSHR, VPS41, NRP1, NPAS3, HLA-E, HSPA5, NFE2L2, HIF1A, MAP1LC3A, SLC29A1, LYZ, CLU, GJA4, GSTM3, XRN2, CD58, RGS1, MC1R, POMC, CCL5,
MIR122, PARP1, VEGFA, JAK2, CLOCK, NOS3, FOXP3, HLA-DPA1, NEWENTRY, ENHO, MC4R, CYP1A1, IRF5, PLA2G7, C4A, CRYAB, HAVCR1, LTA, CRP, FCN3, DHFR, CFHR3, ADM2, GYPA, PTPN22,
CP, CXCL8, ALDH2, MAOA, DNMT3B, AMH, SPHK1, IDDM17, GABBR2, CSNK1E, KLC1, NR4A2, CD40, TNFSF10, CD55, PRKN, GAS6, GAB2, PINK1, RSPO1, HSD11B1, CILP2, NR3C1, TTR, IRS1,
PYY, GSTP1, EGLN2, TLR2, TYMS, TRIM29, ECE1, ADH1C, TP73, ERBB2, TNFRSF11B, ADAM9, MLH1, DNAJB11, HMOX2, POLG, CD28, HSPA1B, PPP6C, RCAN1, KIR2DS1, CLPTM1L, PRDX2, HP, NOD1,
SRD5A3, APOA4, ELK1, PROCR, EMILIN2, UMOD, ADAM33, FGFR2, TLR9, ADRB2, SLC18A2, UGT1A1, CASP8, LTB4R2, IRAK4, BMP7, CPB2, SHBG, MAP2K4, BGLAP, CDX1, EPO, ACP1, SESN2, ABCB4,
BCL2, IFNL3, NCOA3, CFH, CCR2, TARDBP, SGPP1, TNFSF12, KIR2DL1, GAD1, ERCC1, CC2D2A, LEP, NGB, HSPB2, F2R, MCL1, NPY, ATP6V0C, TERT, BMI1, BST2, CCR7, NFKBIL1, ABCC4,
NOL3, NGF, PGR, MBL2, TNFRSF1B, TNFRSF1A, ID1, SUV39H2, ATG7, HSPB8, PKHD1, CYP2A6, CD209, APOC3, HSD17B1, SFTPD, ITGA9, CHEK2, ACD, GHRL, RET, ERCC2, MC3R, IGF1R, COX10,
FOS, G6PD, GSTZ1, IFNL1, IL10RA, ARMS2, CFTR, SAV1, APOH, MGMT, OPTN, RPA3, SELENOS, LGALS3, JAK1, MIR494, PRKAA1, STAT6, ICAM1, HTR2C, AGER, AIF1, SFTPC, FGB, HK3,
MT-ND3, FANCA, CHIA, MAPK8, HLA-DRB4, FADS1, MIR18A, KIR3DS1, EGF, GHSR, ANGPT2, MTTP, APOE, KISS1, MYRIP, HLA-G, WFDC2, SKIC2, GAPDH, NR1I3, PTGS2, GSTT1, PHB1, NPPA, APEX1,
HRAS, IL10, UCP3, FGF21, LEPR, XRCC3, F3, CFAP91, SNCAIP, TMPRSS6, APOBEC3G, ABCG2, HDLC3, PRM1, TFCP2, VWF, HSP90AA1, CYP1B1, IL12B, PREP, PLAU, IL18BP, FGFR4, OGG1, NR1H4,
USP9X, MIR22, HIPK2, IL4R, ERBB4, P2RY1, IGKC, RGS7BP, UCHL1, CGB3, NOX4, MTHFR, KEAP1, MIR155, CDK2AP1, ALDH4A1, RAMP1, ANP32A, MAPK3, IL23R, IRF6, FCRL3, FCGR2A, PRDX4, SLC6A4,
UGT1A6, CIITA, IL19, SERPINF1, SRD5A1, CD276, PDE4D, PRSS1, RETN, PRODH, ALOX5AP, ITPA, PTGER4, IDH2, LIPG, GSTA1, CDH1, CREG1, DLG5, SMAD4, PPARA, REG3A, ADH1B, PAFAH1B1, ARNT,
MASP2, CAMP, S100A8, MIR106B, LIPC, RNASEL, PIM1, ERAP1, IGF1, LCK, TTTY4, PON2, SERPINE2, DEFA3, MYO9B, TIMP1, CD274, INSIG2, SAA1, ACE, ANTXR1, MAPK7, AIRE, AIFM1, APOA1,
SPP1, KIR2DS5, TGFB1, IL2, TPPP, TAP1, CYP2D6, PON1, ABCA1, HOMER1, IL17F, MIR196A2, FOXC1, NR4A3, XRCC4, KIR3DL1, TRPC6, HLA-B, F12, GPX3, SMURF2, FLG, AVPR2, PPP2CA, FASLG,
TAC1, TNFAIP6, NCF1, TMEM109, RTN4, FASN, UTP14C, ACE2, BRAF, DRD4, GH1, TOLLIP, HSPB6, IDO1, CXCR2, TRAF3IP2, TRAP1, MAPK9, TNFRSF10A, HSPB1, NMNAT1, LTA4H, BRINP3, IL12A, MIR328,
ESRRA, LCP1, RARA, FTO, MMP12, ATF2, CR2, PKLR, HMGCR, IL3, C2, BCHE, WRN, IL33R, MAPKAP1, IL21, PPARGC1A, KCNMB1, ABCC8, PRNP, IL5, EDNRA, LCN2, COL1A1, HSPA8,
MAPT, TP53, ALOX15, IFNG, MCM7, MAPK14, UBE2B, MBD2, MMP3, VDR, SCD5, LRP1, IL6R, SELE, TGFA, CBS, NOX1, ATF3, APOB, ADIPOQ, HYOU1, CCL3L1, GSTT2B, HHIP, SERPINE1,
MS4A2, IFNGR1, ABCB1, F5, KLK6, MTR, SLC11A1, VTN, IL4, NOS1, ABCA3, SCN5A, IL18, TLR3, SALL4, SERPINB7, CALCA, LINGO1, MIR371A, ANXA11, FKBP6, MUC2, THBS2, TIAM1, ARHGAP35,
CERT1, CDKN1A, BACE1, TLR7, HLA-A, ADD1, FABP6, IGHG1, F8, ABCA7, CYP2E1, SERPINB9, ADORA2A, CFB, ANGPT1, GPER1, GYS1, NRG1, SERPING1, CCL11, VIM, NR4A1, FGA, PTPRJ, HABP2,
SUMO4, LRP8, F2RL1, AGTR1, CYBA, CD86, ERCC4, S100A2, CCR3, MIR372, G0S2, CHRNA5, CDKN2A, NEU1, CFHR1, ADRA2B, TFPI, AS3MT, RAPGEF3, PTHLH, EREG, SIRT1, IDH1, MIR138-2, FRK,
F2, SIRT3, CRLF1, HLA-DQB2, AR, MDM2, PROZ, BECN1, MIR34C, HTRA2, SFTPB, C1QBP, SPTB, ATF4, ACAA1, PRL, CLEC7A, PDE4A, ESR1, ATM, MIR34B, PVALB, FN1, ADRA2A, NPHS2,
HLA-DRB5, EFNB2, BNIP3, SIGMAR1, PAX6, HGF, NUPR1, GCH1, INS, PDCD1, HFE, PPP3R1, DIP2A, RAN, PRSS2, STAT3, ADRB3, PLTP, SERPINB4, VIP, GPC5, TFF1, DDX39B, DRD3, TBXAS1,
XDH, AURKA, SOD3, APOD, ATG5, CTF1, NUCB2, IL17A, DRD1, TRAF2, TNFAIP3, CNR1, BICC1, MIR373, NEDD9, LAMA1, EMILIN1, SOCS3, MC2R, PMS2, XRCC1, DAPK1, LTF, PEA15, CX3CR1,
KLF4, F7, DELEC1, PRKCB, UCP1, PSEN1, BDNF, LAMC1, SNCA, CNR2, CCR5, IAPP, NT5DC1, TP53AIP1, NOTCH1, MUC17, APP, PLAUR, SLC29A2, MYC, CREB1, F11, IL22, HSPA4, IGF2BP2,
BIRC5, CAPN10, SERBP1, CRYAA, TBX21, TOMM40, BRCA1, PRKDC, XIAP, MIF, HAX1, PSCA, KIR2DL2, NR1H3, TF, HCRT, MTRNR2L1, IL1R1, CD4, PRG4, CYP2C19, CHIT1, HSP90AA2P, CCL2, TNFSF13B,
NOS2, EGFR, CD80, HTR2A, AREG, ADM, TIMP2, SIRPA, CHRNE, SLC12A3, DRD2, NOD2, DDB2, CYP17A1, CD40LG, MTHFD1, TP63, PCBP1, IFNB1, CCDC26, COMT, SOD1, MUC1, RGS2, FGF2,
TEK, TIRAP, PAX9, DEFA1, KLK3, GRM1, MIR361, PCMT1, CD2, NTSR1, IRS2, ITGB1, MPO, SOST, TGM2, CGA, KCNH2, GSTM1, ANTXR2, F10, GABBR1, AGT, GDF15, ODC1, CYP1A2,
NOP53, IMPACT, IGHG3, GNB3, RIGI, ARV1, CDH5, GLO1, MTDH, MMP1, ADH4, SLC26A4, CCND1, SP1, ACHE, HLA-DQA1, DEFB1, SERPINB13, CHRNA7, FXN, EGLN1, AXL, IL17RB, MARCHF5, JUN,
KIR2DS4, IL7, HLA-DPB1, CXCL13, NAT2, PRKACA, CD36, ACTN3, MIR205, IL37, COX15, AKT1, KIR2DS3, AGTRAP, GC, RRM2B, IFIT3, TNFRSF8, BDKRB2, NQO1, ZFAND2B, MMP9, CLN8, KCNQ4, HTT,
DDAH2, PDX1, SHMT1, RAC1, MGST1, IL13, CYP4F2, TGFB3, ART1, HLA-C, UGT1A, IFNL2, ITGA6, CHRNB4, PARK16, DIO3, UCP2, SLC45A2, CFLAR, ALB, GFER, IGHG2, HLA-DRB1, ICOS, TFAP2B,
HMOX1, MMP2, FHIT, TREH, HSPA1A, PLIN2, DTNBP1, PLAT, MIR625, HLA-DQB1, HDAC3, IL2RA, ENTPD1, EDIL3, LGALS9, NFKB1, CC2D1A, PARK7, WFS1, HSPD1, IL1B, AVPR1B, ADIPOR1, SRY, ALDH3B1,
PTPN11, TPH2, A2M, CASP9, BHMT, KCNQ1, SOD2, MMP19, CAT, ATP2A2, NR1I2, SERPINF2, CYP21A2, CD38, CCR6, ANXA5, IFNGR2, NUMB, DHRS2, CHRNA3, FAM13A, CXCL12, TRPC3, ARHGEF7, FOXO3,
PAEP, COPS5, PTPA, IL1A, SFTPA1, NAMPT, LRRK2, PTGIS, H2AX, IL23A, UBQLN1, MFN2, ADAMTS13, MAP1LC3B, SLC19A1, IGF2, SDC1, CCL3, CYP3A5, PAK1, SLC6A3, P2RY4, MIR2909, GPX1, CDX2,
TNF, EPHX1, MICA, MAPK1, SCGB1A1, TFF2, PRDX5, MIR138-1, SPINK1, SERPINA1, BCL2L1, PVT1, IL33, PIK3CA, EDN1, EDN2, F13A1, IL9, OPRM1, GRN, ESR2, IL6ST, TLR4, IL1RN, ABCA4,
XRCC2, FOXO1, UBIAD1, SULT1A3, NPC1, CETP, PI3, BAK1, LPL, SQSTM1, PLIN3, C3, PON3, MMP13, GALR1, EEF2K, POT1, FGG, NFAT5, NAPEPLD, TFF3, IL38, MX1, LDLR, IFIH1,
CCK, CCR1, XBP1, HSF1, GRK3, PRDX1, AKR1C3, TREML1, TXN, BCL2L2, SLPI, POLH, LONP1, CD14, RB1
